# zf-RanBP

Organism: Homo sapiens
Source: Enrichr library Pfam Domains 2019
Set type: genes whose proteins contain a domain or belong to a family
Resource: https://pfam.xfam.org/

Genes (16):
- CAPN15 (calpain 15)
- EWSR1 (EWS RNA binding protein 1)
- FUS (FUS DNA/RNA binding protein)
- MDM2 (MDM2 proto-oncogene)
- MDM4 (MDM4 regulator of p53)
- NEIL3 (nei like DNA glycosylase 3)
- NUP153 (nucleoporin 153)
- RANBP2 (RAN binding protein 2)
- RBM10 (RNA binding motif protein 10)
- RBM5 (RNA binding motif protein 5)
- RYBP (RING1 and YY1 binding protein)
- TAF15 (TATA-box binding protein associated factor 15)
- YAF2 (YY1 associated factor 2)
- ZRANB1 (zinc finger RANBP2-type containing 1)
- ZRANB2 (zinc finger RANBP2-type containing 2)
- ZRANB3 (zinc finger RANBP2-type containing 3)
